# stomatal complex morphogenesis

Organism: Arabidopsis thaliana
Source: Gene Ontology annotations
Aspect: biological process
Evidence codes: IBA biological aspect of ancestor; IEA electronic annotation; IGI genetic interaction; IMP mutant phenotype; TAS traceable author statement

The process in which the anatomical structures of the stomatal complex are generated and organized. The stomatal complex is the stomatal guard cells and their associated epidermal cells.

Genes annotated directly (8):
- YDA (Protein kinase superfamily protein): acts upstream of or within, IMP PMID:15178800
- ERL1 (ERECTA-like 1): acts upstream of or within, IGI with ER PMID:16002616 | involved in, IBA; IEA
- CKX6 (cytokinin oxidase/dehydrogenase 6): acts upstream of or within, TAS PMID:14555694
- ERL2 (ERECTA-like 2): acts upstream of or within, IGI with ER PMID:16002616 | involved in, IBA; IEA
- TUBG1 (gamma-tubulin): acts upstream of or within, IMP PMID:16603653 | involved in, IEA
- GCP2 (gamma-tubulin complex protein 2): acts upstream of or within, IMP PMID:16603653 | involved in, IEA
- SDD1 (Subtilase family protein): acts upstream of or within, IMP PMID:10809670 | involved in, IBA
- ER: acts upstream of or within, IMP PMID:16002616 | involved in, IEA

Further genes annotated to more specific terms (28):
CLL1, RBR1, CLL2, MYB22, EPF2, STOMAGEN, AT3G13898, AT4G01460, SPCH, MYB100, AT5G65590, MUTE, CPC, CHAL, GAUT11, AT1G27695, AT2G46810, GAUT10, MYB88, FLP, TMM, AT3G61950, AT4G37810, FMA, AT1G80133,
CDKB1;1, AT5G10310, AT1G71866

Identifier: GO:0010103
Parent terms: is a plant epidermis morphogenesis; is a post-embryonic plant morphogenesis; part of shoot system morphogenesis; part of stomatal complex development
Child terms with annotated genes: guard cell differentiation (25); stomatal complex formation (7)
